ZNF821 (zinc finger protein 821)
Homo sapiens, ChEA3 tissue library, osteoblast

Content: genes co-expressed with the factor in samples of this tissue

Co-expressed genes (300):
TUBB2A, WNK3, TUBA1A, ISY1-RAB43, CCNJL, GLIPR2, CNN1, MSN, ZBED4, OGFOD1, ISG20L2, PODXL2, RNGTT, TDG, KLHL18, PPP1R8, CSRP1, EFNA4, WDR1, VASP, TAF5L, NACAD, MED17, CHSY3, RHOC,
SETD3, GRB2, ADAM19, HSPA8P4, NKIRAS2, CSNK2A1, SLC25A15, HADHAP1, BEND3, CDH2, YRDC, RNF34, SDE2, AP2M1, KCNG1, POP1, YWHAG, HEATR3, LSM11, POLR3F, TGIF2-RAB5IF, CBL, GAREM2, KCTD15, VPS4A,
BZW1P2, BCL11A, DOLPP1, CAMSAP1, DYNC1LI1, JADE3, DDX21, TAGLN, CDR2L, SOX11, ARPC2, PABPC4L, TNN, CAP1, URB2, ARPC4, DESI1, FAM27E3, MEX3B, MEX3A, MLLT11, POLR3D, H3P6, VAV3, MARCKSL1,
ATP7B, LYSMD1, BRF2, BCAR3, CCNJ, ASIC1, DBN1, ZBTB18, GNB1, RNF4, GZF1, ZKSCAN2, ALKBH8, WSB2, PVR, ZNF627, FBXO45, CHST10, DDX10, ELOA, IQGAP2, DDX18, CORO1A, BZW2, DUSP16,
UBE3C, CORO1C, GCSAM, HOMER1, PDCD11, COX10, ARMC1, PKNOX2, PACSIN2, DACT1, NOL10, SRPRB, MYH9, BLMH, ABCE1, VAPB, ARSJ, INTS13, SLC25A1P5, LZTS1, ACTBL2, FXR2, FGFRL1, GLI1, TMEM121B,
C17orf100, POLR1F, KIF21B, GTF3C2, MRPS31P4, PRKAR2A, MAGED2, AIMP2, PUM3, MINAR1, LRRC59, RSU1, EI24, ZNF649, PTPN3, ULBP2, PREB, IREB2, AGK, YWHAH, STRAP, ZNF92, GNAI2, R3HDM4, LRRC40,
BMS1, DAPK3, ANXA6, ZNF711, SEC23B, KCTD5, DNAJC5, ZC3HC1, UBASH3B, CCIN, ERFE, NKRF, TUBB6, SLC67A2, FAM168B, E2F3, GALNT8, MAPRE1, ACTN1, ANOS1, MTMR2, MAGED4B, SACS, ARHGEF2, NREP,
SMIM13, STK39, AC093724.2, ULBP1, DLAT, CDC42EP1, CREB3L1, RINT1, ACTA2, TP53BP2, MTMR6, EAF1, NUDT10, RP11-73M18.2, YIF1B, PLS3, MAPKAP1, HYOU1, LINC02693, SLC27A4, TARS1, API5, CD93, CHMP7, ZNF408,
AL022067.1, ZNF473, UBE2G1, MARS2, LEPROTL1, HARS1, GALNT18, ACTR3, GPR156, LRRC4C, NFYA, TET3, SEPTIN5, EPHB2, EIF2S1, CHAC1, DIAPH3, KNOP1, DDX31, ZNF48, GEMIN5, MICALL1, ENTPD7, SSC4D, CASQ1,
ALDH1B1, MAPK8IP1, TAGLN2, YKT6, FSCN1, C5orf24, ZNF469, SHANK3, TBC1D10A, RP11-343C2.11, ZSWIM3, CDC42, TEAD2, TOB2P1, TGFB1I1, MTMR9, MIER2, TES, HIC2, DOK2, ORC5, FBXL22, PALD1, ZNF518B, RP11-598P20.3,
PJA1, POLR3H, YME1L1, RIOX2, BRSK1, EDA, FHL3, SNX4, IPPK, SPDYE15, POLR3B, ELOVL1, WDCP, MTNAP1, NRBP1, DERL1, RNF216, MTHFD2, FZD9, ARCN1, LIG3, SLC1A4, OSBPL11, MPHOSPH10, PSMD1,
EIF4E2, PUS7, C1orf74, RP11-989E6.13, GIMAP6, MRTFA, ZBTB42, RANBP6, ZNF629, EIF4ENIF1, GNA11, DUSP8, LARS2, PSMD11, BAK1, GPATCH11, COIL, CAVIN1, CDC42SE2, CTD-2514C3.1, DCAF7, ARHGAP42, MKRN2, PLP2, MECR
